GO term: negative regulation of calcium ion transport into cytosol
Species: Mus musculus
Database: Gene Ontology annotations
Description: Any process that decreases the rate of the directed movement of calcium ions into the cytosol of a cell. The cytosol is that part of the cytoplasm that does not contain membranous or particulate subcellular components.
Identifier: GO:0010523
Parent terms: is a regulation of calcium ion transport into cytosol; is a negative regulation of cytosolic calcium ion concentration; is a negative regulation of calcium ion transmembrane transport
Regulates: negatively regulates calcium ion transport into cytosol
Aspect: biological process
Evidence codes: IEA electronic annotation; IGI genetic interaction; ISO sequence orthology

Genes annotated directly (4):
- Bcl2 (B cell leukemia/lymphoma 2): acts upstream of or within, IGI with Bak1 (negatively regulates calcium ion transport into cytosol) PMID:15613488; IGI with Itpr1 (negatively regulates calcium ion transport into cytosol) PMID:15613488; IGI with Bax (negatively regulates calcium ion transport into cytosol) PMID:15613488
- Calca (calcitonin/calcitonin-related polypeptide, alpha): involved in, ISO
- Epo (erythropoietin): involved in, IEA; ISO
- Tmbim6 (transmembrane BAX inhibitor motif containing 6): acts upstream of or within, ISO PMID:26582200
